Organism: Mus musculus
Source: Gene Ontology annotations
Aspect: biological process
Evidence codes: IC inferred by curator; IDA direct assay; IEA electronic annotation; IMP mutant phenotype; ISO sequence orthology; ISS sequence or structural similarity

Genes annotated directly (5):
- Pfkp (phosphofructokinase, platelet): acts upstream of or within, ISS PMID:10814514
- Pfkl (phosphofructokinase, liver, B-type): acts upstream of or within, IDA PMID:8172601; IDA PMID:9287040 | involved in, IMP PMID:35530161; IDA PMID:8172601
- Aldoa (aldolase A, fructose-bisphosphate): acts upstream of or within, IC PMID:11785984
- Pfkm (phosphofructokinase, muscle): acts upstream of or within, IMP PMID:17595219; IC (occurs in sperm) PMID:19889946; IDA PMID:2521854 | involved in, IC (occurs in sperm) PMID:19889946; IDA PMID:19889946; IEA; ISO
- Aldob (aldolase B, fructose-bisphosphate): acts upstream of or within, IC (occurs in liver) PMID:25637246

Complexes and other annotated entities (2):
- 6-phosphofructo-2-kinase/fructose-2,6-biphosphatase 3 complex: involved in, IEA
- 6-phosphofructokinase, M4 homotetramer: involved in, IEA

Further genes annotated to more specific terms (23):
- Gapdhrt2 (glyceraldehyde-3-phosphate dehydrogenase, retrotransposed 2)
- Eno1 (enolase 1, alpha non-neuron)
- Gapdhrt (glyceraldehyde-3-phosphate dehydrogenase, retrotransposed)
- Gpi1 (glucose-6-phosphate isomerase 1)
- Mpi (mannose phosphate isomerase)
- Foxk1 (forkhead box K1)
- Eno3 (enolase 3, beta muscle)
- Tpi1 (triosephosphate isomerase 1)
- Hk1 (hexokinase 1)
- Bcl2l13 (BCL2 like 13)
- Pgk1 (phosphoglycerate kinase 1)
- Yap1 (yes-associated protein 1)
- Galk1 (galactokinase 1)
- Pgam1 (phosphoglycerate mutase 1)
- Foxk2 (forkhead box K2)
- Galt (galactose-1-phosphate uridyl transferase)
- Hk2 (hexokinase 2)
- Gale (galactose-4-epimerase, UDP)
- Gpr87 (G protein-coupled receptor 87)
- Eno2 (enolase 2, gamma neuronal)
- Pgam2 (phosphoglycerate mutase 2)
- Gapdh (glyceraldehyde-3-phosphate dehydrogenase)
- Pkm (pyruvate kinase, muscle)

GO term: glycolytic process through fructose-6-phosphate
The chemical reactions and pathways resulting in the breakdown of a monosaccharide into pyruvate, occurring through a fructose-6-phosphate intermediate, with the concomitant production of ATP and NADH.
Identifier: GO:0061615
Synonyms: glycolysis through fructose-6-phosphate
Parent terms: is a glycolytic process
Child terms with annotated genes: glycolytic process from mannose through fructose-6-phosphate (1); glycolytic process through glucose-6-phosphate (26)
